Cell type: Progenitor cell, Prefrontal cortex
Species: Homo sapiens
Database: CellMarker 2.0
Cell Ontology: CL:0011026
Papers: Regulation of prefrontal patterning and connectivity by retinoic acid. Nature 2021 (PMID 34599305)
Tissue: Prefrontal cortex
Condition: normal

Marker genes (2):
- SOX2 (SRY-box transcription factor 2): experiment (PMID 34599305)
- PAX6 (paired box 6): experiment (PMID 34599305)
